microRNA set: GAUUGGA
Species: Arabidopsis thaliana
Database: miEAA, miRBase Seed family mature

microRNAs (1):
- ath-miR779.2
